# carbonate dehydratase activity

Organism: Xenopus tropicalis
Source: Gene Ontology annotations
Aspect: molecular function
Evidence codes: IBA biological aspect of ancestor; IEA electronic annotation

Catalysis of the reaction: hydrogencarbonate + H+ = CO2 + H2O.

Genes annotated directly (2):
- sh2d3c (SH2 domain containing 3C): enables, IBA
- ca4 (carbonic anhydrase 4 gene 1): enables, IBA

Genes annotated directly: enables, IEA; IBA (12):
ca12, ca4.2, XB5797209, ca3, LOC116406730, ca14, ca13, ca9, ca2, ca5a, LOC100496280, ca7

Genes annotated directly: enables, IEA (5):
ca6, ca10, ca1, ca11, ca8

Identifier: GO:0004089
Synonyms: carbonic anhydrase activity
Parent terms: is a hydro-lyase activity
